# ChIP_SUZ12_18555785

Organism: Homo sapiens
Source: Harmonizome dataset ESCAPE Omics Signatures of Genes and Proteins for Stem Cells
Set type: PubMedID
Association: gene-PubMedID associations by PubMedID of publication reporting gene signature
Measurement: association by data aggregation

Genes (1022):
ABHD6, ABLIM3, ABTB2, ACHE, ACVRL1, ADAM12, ADAMTS15, ADAMTS16, ADAMTS17, ADAMTS18, ADAMTS19, ADAMTS20, ADAMTS5, ADAMTS7, ADARB1, ADARB2, ADCY7, ADCY8, ADCY9, ADCYAP1R1, ADGRB1, ADGRB2, ADGRG6, ADORA1, ADORA2A,
ADRA1B, ADRA2A, ADRA2B, ADRA2C, ADRB1, AFAP1L1, AFF2, AGAP2, AJM1, AK5, ALOX12, ALX3, ALX4, AMER2, AMFR, ANKRD33B, ANO10, ANTXR1, APBA1, APBA2, APLN, AQP5, AR, ARFGEF3, ARG2,
ARHGAP10, ARHGAP20, ARHGAP6, ARID3C, ARL4C, ARSB, ARSI, ARX, ASB13, ASCL1, ASCL2, ASIC2, ASTN2, ATF3, ATOH1, ATOH8, ATP12A, ATP1A3, ATP2B3, ATP6V1C2, ATP8B1, ATXN1, AVP, AVPR1A, B3GAT2,
B4GALNT1, BACH2, BAHD1, BARHL2, BCAN, BCL11A, BCL11B, BCL2, BCORL1, BHLHA9, BHLHE22, BHLHE23, BMI1, BMP2, BMP3, BMP8B, BMPER, BNC1, BOC, BOLL, BRINP2, C11orf87, C12orf56, C1orf115, C1QL1,
C1QL2, C1QL3, C3orf70, C6orf141, CA7, CA8, CACHD1, CACNA1E, CACNA2D2, CACNB2, CACNB4, CACNG4, CADM2, CADPS, CADPS2, CALB1, CALN1, CAMK2B, CAMK2D, CAMK4, CAP2, CARD10, CASP8, CAV1, CAVIN1,
CAVIN3, CBLN1, CBLN4, CBX4, CBX8, CCDC177, CCDC184, CCN1, CCN3, CCNO, CD302, CD44, CD72, CDC42EP1, CDC50B, CDH13, CDH20, CDH22, CDH4, CDH6, CDH8, CDK5R2, CELSR2, CGAS, CHL1,
CHRD, CHRDL2, CHRM3, CHST15, CHST2, CHSY3, CITED4, CLCF1, CLDN5, CLEC14A, CLMP, CMTM8, CNIH3, CNKSR2, CNNM1, COCH, COL12A1, COL13A1, COL14A1, COL19A1, COL25A1, COL26A1, COL2A1, COL4A1, COL4A2,
COL9A3, COLGALT2, CORIN, CPEB2, CPNE7, CRABP1, CREG2, CRIM1, CRLF1, CSF1, CSGALNACT1, CSMD1, CTIF, CTNND2, CXCL12, CXCL14, CXCL16, CXCR4, CXXC4, CYP24A1, CYP26A1, DAAM2, DBX1, DCAF12L1, DCC,
DCDC2, DCLK3, DES, DGAT2, DGKI, DHH, DHRS3, DIPK1C, DISC1, DKK1, DKK2, DLGAP2, DLK1, DLL4, DLX1, DLX2, DLX3, DLX4, DLX5, DMBX1, DMRT2, DMRT3, DMRTA1, DMRTA2, DNAI3,
DOC2B, DPP10, DPP6, DRD4, DRD5, DSCAML1, DTX1, DTX4, DUOX2, DUOXA1, DUSP26, DUSP4, DUSP7, EBF1, EBF3, ECEL1, ECPAS, EDARADD, EDIL3, EDN1, EDN3, EDNRB, EEPD1, EFHD1, EFNA5,
EFNB2, EFR3B, EGFR, EGLN3, EGR3, EID1, EIF4E3, EIF5A2, ELFN1, ELOVL4, EMILIN2, EMILIN3, EMX1, EN1, EN2, ENOX1, ENPP1, EPAS1, EPHA3, EPHA6, EPHA7, EPHB1, EPHX4, ESR2, ESX1,
EVA1C, EVX1, EVX2, EXOC3L2, EXTL1, EYA4, FA2H, FAM110C, FAM131B, FAM163A, FAM181B, FAM78B, FAT4, FAXC, FBN1, FBN2, FBXO32, FEZF2, FFAR4, FGF12, FGF20, FGF3, FGF5, FGF8, FGFR3,
FHDC1, FHL2, FIBCD1, FLI1, FLRT2, FLT3, FOSL2, FOXA1, FOXA2, FOXB2, FOXD1, FOXD3, FOXE3, FOXF1, FOXF2, FOXG1, FOXL1, FOXO6, FOXP2, FOXQ1, FRAS1, FRMD3, FRMD4B, FRZB, FST,
FUT4, FZD2, GAB1, GAB2, GABBR2, GABRA1, GABRA4, GABRA5, GABRB2, GABRD, GABRG3, GAD1, GAD2, GALNT12, GALNT13, GALNT16, GALNT17, GALNT18, GALR1, GAS1, GATA5, GATA6, GATM, GDA, GDF10,
GDF6, GDF7, GDNF, GDPD5, GFRA1, GHR, GHSR, GIPC3, GJA9, GJB2, GJB6, GJC1, GLDN, GLIS3, GNAO1, GNG12, GNG4, GOLIM4, GPC1, GPC5, GPR139, GPR150, GPR156, GPR158, GPR176,
GPR26, GPR27, GPR37, GPR50, GPR6, GPR88, GRB10, GRB14, GREM1, GRHL2, GRIA4, GRID1, GRID2, GRID2IP, GRIK1, GRIK3, GRIN2A, GRIN2C, GRM3, GRM7, GRM8, GRP, GSC, GSX1, GSX2,
GUCY1B1, GUCY2EP, GYPC, HAND1, HAND2, HCN1, HDGFL3, HELT, HES5, HEYL, HIC1, HIVEP2, HLF, HLX, HMGA2, HMGN3, HMX3, HOMER2, HOXA1, HOXA10, HOXA13, HOXA2, HOXA3, HOXA4, HOXA5,
HOXA7, HOXA9, HOXB1, HOXB3, HOXB4, HOXB6, HOXB7, HOXC11, HOXC12, HOXC13, HOXC8, HOXC9, HOXD1, HOXD12, HOXD13, HOXD3, HPCAL1, HPSE, HR, HRH1, HRH2, HRH3, HS3ST3A1, HS3ST6, HS6ST3,
HTR1A, HTR6, HTR7, HTRA1, ID3, ID4, IER5, IGDCC4, IGF2, IGFBP3, IGFBP5, IGSF21, IHH, IKZF1, IKZF3, IL4R, INSM2, INSRR, IQSEC3, IRF5, IRS1, IRS4, IRX1, IRX2, IRX3,
IRX4, IRX5, IRX6, ITGA11, ITPKA, ITPKB, ITPRIPL2, JPH3, JPH4, KCNA1, KCNA2, KCNA3, KCNA5, KCNA6, KCNB1, KCNC2, KCNC4, KCND3, KCNF1, KCNH5, KCNIP1, KCNJ3, KCNJ4, KCNJ8, KCNK1,
KCNK12, KCNK13, KCNK2, KCNK3, KCNK4, KCNK6, KCNK9, KCNMB4, KCNQ1, KCNQ4, KCNQ5, KCNV1, KCP, KCTD1, KCTD8, KIF12, KIF26B, KIRREL3, KLHL40, KNDC1, KRT19, L3MBTL4, LAMP5, LARP1B, LBH,
LBX1, LEPR, LGI2, LGR5, LHFPL3, LHFPL6, LHX1, LHX2, LHX5, LHX8, LHX9, LIMCH1, LIN7A, LIPG, LKAAEAR1, LMX1B, LONRF3, LOX, LOXL1, LOXL2, LPAR3, LRAT, LRRC3B, LRRN1, LTB4R2,
LTBP2, LY6H, LYL1, LYN, LYPD1, LYPD6B, MAB21L1, MAF, MAFB, MAN1A1, MAN1A2, MAP3K21, MAP6, MARK1, MBP, MCIDAS, MCOLN2, MCUB, MDGA1, MDGA2, MECOM, MESP1, MFAP3L, MFHAS1, MFSD2A,
MFSD6, MMP15, MN1, MNX1, MOGAT1, MOXD1, MSC, MSX1, MSX2, MTARC1, MYO5B, MYOD1, MYRIP, NAB1, NAGS, NALF2, NBL1, NDNF, NEFL, NEGR1, NELL1, NELL2, NES, NETO1, NEUROG1,
NEUROG3, NEXN, NFATC1, NFIA, NGEF, NGF, NHS, NIN, NKD1, NKX1-2, NKX2-2, NKX2-3, NKX2-4, NKX2-8, NKX3-1, NKX3-2, NKX6-1, NKX6-2, NLGN1, NLRP6, NMBR, NMNAT2, NOG, NOTUM, NPAS2,
NPHS2, NPNT, NPPC, NPR1, NPR3, NPTX1, NPTX2, NR2E1, NR2F2, NR4A2, NR4A3, NRCAM, NRN1, NRP1, NRP2, NRXN2, NTN1, NTN3, NTNG1, NTRK3, NTSR1, NTSR2, NXF2, OBI1, OCLN,
OLIG1, OLIG2, OLIG3, ONECUT1, ONECUT2, ONECUT3, OPRD1, OSBP2, OSBPL6, OSR1, OSR2, OTX1, OTX2, OVOL1, OVOL2, OXTR, P2RX2, PAG1, PANX2, PAQR4, PAQR9, PARP8, PARVA, PAX3, PCDH17,
PCDH18, PCDH7, PCDH8, PCDHA11, PCDHAC2, PCDHB19P, PCDHGA10, PCDHGA6, PCDHGA9, PCDHGB7, PCSK9, PDE10A, PDE3A, PDE3B, PDE5A, PDE8A, PDLIM2, PDX1, PEAR1, PEG10, PELI2, PENK, PGM5, PHF24, PHLDA2,
PHLDB2, PHOX2A, PHOX2B, PIANP, PIGZ, PITPNM1, PITPNM3, PITX2, PITX3, PKDCC, PKDREJ, PKNOX2, PKP1, PLAGL1, PLBD1, PLCD1, PLCL2, PLCXD3, PLEKHO1, PLK2, PLPPR1, PLPPR4, PLPPR5, PLS1, PLXNA2,
PLXNA4, PLXNC1, PMP22, PODN, PODXL, PODXL2, POPDC1, POPDC3, POU3F4, POU4F1, POU4F2, POU4F3, PPM1H, PPM1L, PPP1R14C, PPP1R1B, PPP1R9B, PPP2R2B, PPP3CC, PRDM13, PRDM6, PRICKLE1, PRKAR2A, PRKCH, PRKD1,
PRKG2, PRMT8, PROK2, PROM1, PROX1, PRPH, PRR16, PRR5L, PRRX1, PRRX2, PSMB9, PTF1A, PTGER2, PTGER3, PTGFR, PTH1R, PTHLH, PTPN14, PTPN18, PTPN5, PTPRM, PTPRT, PXDC1, QRFPR, RAB20,
RAI1, RASEF, RASGRF1, RASSF2, RBFOX1, RBM24, RBP4, RCSD1, RELN, REM1, RET, RFX4, RGL1, RGL3, RGMA, RGS10, RGS2, RGS6, RGS7BP, RIN3, RNF150, RNF152, ROR1, ROR2, RORB,
RPRM, RPRML, RRAD, RSPO1, RTL5, RTN4R, RTN4RL1, RXFP3, RXRG, RYR2, SACK1F, SAMD4A, SAMD5, SATB1, SCARF2, SCN1B, SCN5A, SELENOO, SEMA5A, SEMA6A, SEMA6D, SEMA7A, SERF1A, SERINC2, SERPINE2,
SERTAD4, SERTM1, SEZ6, SFMBT2, SFRP5, SGPP1, SGPP2, SHC4, SHH, SHISA3, SHTN1, SIAH2, SIDT1, SIM2, SIX1, SIX2, SKIDA1, SLC16A11, SLC16A2, SLC16A9, SLC18A2, SLC1A2, SLC1A6, SLC22A3, SLC25A21,
SLC26A4, SLC2A13, SLC30A10, SLC30A3, SLC30A4, SLC35D3, SLC35F1, SLC38A3, SLC39A8, SLC41A2, SLC44A5, SLC4A4, SLC5A1, SLC5A8, SLC6A20, SLC7A10, SLC7A14, SLC7A2, SLC7A8, SLC9A2, SLCO3A1, SLIT1, SLIT3, SLITRK3, SLITRK5,
SMAD6, SMAD9, SMO, SMOC2, SNAI2, SNAP91, SNCAIP, SNCB, SNED1, SNN, SNPH, SNTB1, SORCS2, SOWAHB, SOX1, SOX18, SOX3, SOX30, SOX4, SOX7, SOX9, SP9, SPATS2L, SPOCK2, SPOCK3,
SPON1, SPSB4, SRD5A2, SRMS, SSBP2, SSTR4, SSTR5, ST3GAL1, ST8SIA2, STC2, STK39, STX17, STXBP5, STXBP6, SUSD3, SVEP1, SYN2, SYNM, SYT10, SYT12, SYT13, SYT2, TAC1, TACR3, TACSTD2,
TAP2, TBX1, TBX15, TBX18, TBX20, TBX21, TBXT, TCF21, TDRD6, TESC, TFAP2E, TGFB2, TGFBR2, TGFBR3, THBD, THPO, THSD7B, TIPE3, TLCD4, TLL1, TLL2, TLX1, TLX2, TLX3, TMCC3,
TMEM108, TMEM114, TMEM132D, TMEM158, TMEM163, TMEM178A, TMEM200A, TMEM229A, TMEM26, TMEM54, TMEM59L, TMPRSS2, TMTC1, TNFAIP2, TNFRSF11A, TNFRSF21, TNFSF11, TNRC18, TNXB, TOX3, TPM1, TRAF4, TRAF5, TRAM1L1, TRIB2,
TRIL, TRIM58, TRIM62, TRPC4, TRPC5, TRPC6, TRPV4, TSHZ1, TSHZ3, TSPAN12, TTC22, UBASH3B, UCP1, UNC5B, UNC5C, UNC5D, UNCX, UST, VASH2, VAT1L, VAV3, VGLL2, VLDLR, VOPP1, VSTM2B,
VSTM4, VSX2, WNK2, WNK4, WNT1, WNT10A, WNT2B, WNT6, WNT7A, WNT9B, ZBTB16, ZBTB7B, ZC3HAV1, ZDHHC14, ZFHX4, ZFPM1, ZIC1, ZIC2, ZNF467, ZNF536, ZNF711, ZNRF4

Study: PMID:18555785
